Organism: Homo sapiens
Source: ChEA3, ReMap ChIP-seq library
Content: genes near the strongest ChIP-seq peaks of the factor, merged over experiments

Putative targets (1447):
MT-TS1, MT-TY, MT-TC, MT-TN, MT-TA, MT-TQ, MT-TI, MT-TM, MT-ND2, MT-TW, MT-CO1, MT-TD, MT-CO2, MT-TK, MT-ATP8, MT-ATP6, MT-CO3, MT-TG, MT-ND3, MT-ND1, MT-TL1, MT-TR, MT-ND4L, MT-ND4, MT-RNR2,
MT-TV, MT-TH, MT-TS2, MT-TL2, MT-ND5, MT-RNR1, MT-TF, MT-ND6, MT-TE, MT-CYB, MT-TT, MT-TP, MALAT1, H2BC3, H3C3, DUSP22, IKZF3, BHLHE40, H2AC4, ZBTB17, BHLHE40-AS1, H3C2, MIR155, ZPBP2, MIR155HG,
H1-2, H4C2, MIR5188, UBC, GPR55, LINC01585, UBE2J1, H3C4, TMSB4X, H2AC7, H2BC7, H4C5, H4C4, LINC02090, MIR612, JCHAIN, H2BC8, H2AC8, H4C1, SMAD3, NEAT1, H3C6, H3C1, MIR4505, H2BC6,
ARID5B, MIR4526, TNFRSF13B, ASB2, H1-3, P2RY8, H2BC5, LINC02332, H4C9, H2AC11, CCR9, CFLAR, H2BC11, H1-4, UTP3, RNU6-927P, RN7SL473P, RN7SL600P, IL21R, LINC01353, RNA5SP458, MIR142, ADAMTSL4-AS1, H2BC12, MIR4736,
GDI2, BTG2-DT, H2AC12, BTG2, TSPOAP1, H1-1, MIR3143, MIR6881, TRAC, DNAJB2, PDE4A, TUBA4A, TRAJ1, LINC01348, H4C6, DENND2D, TRAJ2, RNU7-45P, POLI, INPP5F, TRAJ3, RAB11FIP1, MCL1, TRAJ4, SMIM14,
SELPLG, CDC37, TSPOAP1-AS1, MIR4437, TRAJ5, MAP1LC3B2, LINC02498, TRAJ6, RNU7-79P, SCIMP, HS1BP3-IT1, ANKRD11, TRAJ7, MIR200CHG, ARHGAP42, SPG7, MIR200C, LRRK2, MIR141, DUSP10, RNU7-11P, IER3-AS1, FLOT1, CIITA, TRAJ9,
PTPN6, RFTN1, NR4A2, IER3, CHI3L2, CCNL1, RNU7-1, AP3D1, DOT1L, LINC01686, LINC02240, MIR7706, AKAP13, NAMPT, ITGAL, TRAJ10, C12orf57, LINC02397, PRCP, RN7SL353P, SCARNA12, IKZF2, TRAJ11, HNRNPLL, DDIT4,
H4C7, GCSAM, TRAJ12, CD70, MIR1181, DIPK1A, DDIT4-AS1, LRBA, LINC01554, MIR548H2, TRAJ13, LINC02909, PHF19, LNPEP, CCR7, LINC00158, SLC15A4, LINC01845, IL13, FCHO1, MIR4425, RNU6-451P, FAM174B, LCA5, ADO,
SRARP, PHB2, C21orf91-OT1, EMG1, TRAJ14, DUSP5, SLC38A2, MIDEAS, NR3C1, DUSP2, NEK6, RNU6-970P, H3C7, RNU6-230P, SUPT4H1, GLCCI1, HDAC5, PDGFB, OFD1, GPR18, TRAPPC2, NUCB2, GADD45B, MDS2, PIK3C2A,
MIR153-1, H2BC9, RN7SKP193, CYREN, LINC00173, RNU6-710P, RN7SL709P, TH2LCRR, RN7SL692P, IER2, STX10, MIR4257, TRAJ16, REL-DT, RNU6-487P, REL, RNA5SP146, LINC01953, USP3, HLX, LINC02132, RNF122, CHIT1, PIK3R6, LINC02255,
TOB2, TTC39C-AS1, HLX-AS1, RGS1, RNU6-520P, PRM1, IRF2, RNU7-169P, IRAG2, RNA5SP443, CCDC197, MYL12B, ARHGAP26-IT1, TRAJ17, CAMK1D, TVP23A, NR1D2, NKIRAS1, RN7SL211P, MIR5092, INPP4A, NFKBIA, LY86, HSPB1, SCYL1,
PLEKHF2, TUBB, RN7SL28P, TBL1XR1, PIK3R5, SKIL, LINC01588, MIR5193, DUSP28, RNU6-784P, TEX48, ADAMTSL4, TAOK3, CASC19, PNRC1, MIR4659A, MYO1G, RN7SL116P, AKIRIN2, MTPN, MYEOV, FCER2, RNU7-61P, RNU5D-1, TRAJ18,
ATF3, LINC00886, MYL12A, LINC01749, TIPARP, SYTL3, PRM2, RNU6-1224P, HIVEP1, MYB, MDC1, MIR6088, ABCD2, TRAJ19, CAMK2D, ZFP36L1, BLNK, IPCEF1, LINC02245, PTAFR, INKA1, ELL2, IFNLR1, TRAF1, RUFY3,
TIPARP-AS1, KIF2A, AGPAT5, EPS15, MAP3K14, MCPH1-AS1, CDV3, PRM3, RN7SL303P, IL23R, SUDS3, LSM14B, SUB1, GPR183, EEA1, RN7SL334P, PSMA7, MIR6774, CD22, RGS16, ASTL, LINC02362, NAA25, SS18L1, PIM1,
ZFP36, TRAJ20, MIR6076, GTSF1L, BHLHE23, MIR548S, MIR4506, LINC01366, GPCPD1, IL10, SLC25A19, ZNF710-AS1, ALPK1, TMEM119, GGNBP2, TNP2, ATP2C1, TIFA, REDIC1, ADPGK-AS1, KLF6, SACM1L, LIMD1-AS1, RNA5SP489, KLF2,
ARPC5L, WDFY1, TRABD2A, MACC1, RPL35, FNBP1, MCPH1, GPR160, TRAJ21, RNPEPL1, SOCS1, CXCR3, RIPK2, MIR7843, CSK, CDKN1A, RPL15, ITGB7, CYTIP, PPP1R9B, SNORA9, RNU6-196P, NEMP1, TMEM14EP, CHSY1,
ZSWIM6, IGSF6, RNU6-1005P, RNU4-90P, MYO19, NEDD9, NAB2, PANDAR, GPR82, IL1R1, BCAS4, CDHR4, LINC02324, NR4A1, RNU2-62P, MKLN1, LINC-PINT, RB1, IRF2BP2, DEPP1, RB1-DT, LONRF1, SCAMP4, AICDA, DYNLT1,
ADAT3, RNU5F-1, GLT1D1, H4C11, LINC01629, H3C10, MIR4530, ID3, TBL3, MIR4462, PLEKHO1, ADPGK, RN7SL329P, TUBA4B, RN7SL607P, GPR15, CLTC, HCG20, TMEM131L, MEF2D, SNHG15, TCEA1, ADTRP, H2AC6, RHEX,
MIR6132, MIR4645, BFSP2-AS1, ABHD16B, H2BC4, ADAM17, HEXIM1, KIF2C, AMPD3, H2AC13, RNU6-131P, TRAJ22, H2BC13, RBM47, PIK3C2B, OCIAD1, TRAK2, LINC02412, LINC01619, BTG1, MIR4513, EIF2AK3, SMG6-IT1, RNU6-993P, TMSB10,
IL40, LEKR1, MIR21, MIR567, IL19, ERCC6L2, ATP1A1, NUBP1, BPTF, ERCC6L2-AS1, SPATA3-AS1, CD74, H2AC14, RNU6-638P, SPRY4-AS1, CFLAR-AS1, H2BC14, ERP44, SPATA3, GPR132, DNTT, LAPTM5, RNF151, ADM, PPP1R21,
HERPUD1, UBA7, PRKCB, SERPINB9P1, H4C12, INVS, MTDH, RN7SKP55, ANKMY1, ADGRD1-AS1, LYST, TBC1D7, RNU2-46P, RN7SKP9, KCNN3, TPD52L2, ELK4, SNORA78, SNHG9, RPS2, H3C8, RNU6-752P, LINC02363, GLRX, PTGER2,
CDC42BPG, TTC39C, F2R, IL17A, MTMR10, PSMA6, MRPL44, LTA, RN7SL336P, TRAJ23, RAPGEF2, CARINH, RN7SL499P, HHAT, GPATCH11, MIR4285, PLEKHG2, TRAPPC5, HEATR5B, IL6R-AS1, SERPINE1, LINC00327, LINC00298, SPRY4, SGCA,
NOXO1, IGLC7, GFER, TRAJ24, NIBAN1, VAMP2, PER1, CLNK, LRIG1, SNORD118, PIK3CG, H2BC10, ASXL1, MIR222HG, ISCU, MIF4GD, RGS13, MIR4799, IER5, WNT5B, WDR38, ARFRP1, GGA3, RHOBTB2, H2BC15,
MRPS7, SNORA64, RNU6-497P, RNU4-38P, RNVU1-6, TCTA, RNU6-1281P, H2AC15, CNGA1, NDUFS7, CTCF, MCEMP1, TRAJ25, IGLJ7, IL6R, RHOA, SART3, LINC01719, ZGPAT, TMEM243, SEMA7A, STX11, MFAP5, SNORA10, TRAJ26,
RN7SKP122, TPCN1, DRC10, FFAR2, RMI2, ACSL1, RN7SL346P, MDM4, FAM3C, IRF4, PHF21A, RCOR1, RNU6-74P, NLK, IDH2, KCNQ5-IT1, UBAC2, TMEM107, MIR3692, CLECL1, UBAC2-AS1, IDH2-DT, TRAF3, MED29, CD83,
LAIR1, MRPL39, BMI1, PAF1, FAM53B-AS1, TMEM140, IL4, RNU6-793P, RN7SL89P, SH2B3, FOXO3, SERPINB9, IFNAR2, RNU4ATAC14P, TMEM131, RNU6-797P, SEPHS2, CLDND1, C20orf181, RNU7-55P, LINC00690, FOXK2, TNF, TSPAN12, SLC2A5,
HROB, RN7SL356P, RNU6-563P, IRF8, TXLNB, MIR222, GAMT, RNU6-948P, FCRL4, NACC1, LINC02026, LINC01003, SYNGR3, SELENOS, RETN, TRAJ27, RN7SL198P, PLCD3, PIK3CD, DAZAP1, PIM3, MIR6883, HMGCL, SVIL2P, RAB31,
CD226, RNU6-958P, NME1, ATXN1L, IST1, COMMD3-BMI1, SUGT1, TRMT1, NME1-NME2, ABHD17A, RNU1-108P, CCR2, MYB-AS1, COMMD3, DENND3, SCARB1, BCL2L11, LINC01775, HEXIM2, MIR221, RNU6-1003P, RN7SL75P, HNRNPA1L2, RNU6-450P, MIR3128,
TRAJ28, MREG, PIGW, NCALD, RIPOR2, AP3M2, MIR6821, IGLJ6, MAPKAPK2, NDUFB10, NIPA1, AMT, ACBD4, PLCL2-AS1, ATP8B1, LINC01936, ACOXL-AS1, MOXD1, SPMIP2, MIR5680, BLK, MIR4687, CLIC4, TRAFD1, MIR4457,
COQ2, WRAP73, ATP6V1G2, PIK3CD-AS1, SEMA4B, FBXW7-AS1, OR5B21, LINC02352, HFE, LMNB1-DT, H1-5, HMCES, LMNB1, SBF2, MIR5196, GSK3B, TP73, H2AC16, SYNGR2, KCNQ5, GBE1, FAM9C, SH2B2, RNU6-947P, LINC01160,
LINC02471, NR2C1, CXCL8, MIR3124, ARHGAP17, LINC01627, SH3BP5L, NCOA7, HBS1L, MYBL1, HIF1A, USPL1, ANKRD33B-AS1, HMGB1, TRAJ29, HIF1A-AS1, STIM1, RNU1-52P, RAB44, RN7SL621P, RNVU1-34, HERPUD2, DENND5B, FCRL1, MIR4420,
OR2A4, NICN1, BTLA, EPHB2, MRPL4, RPAIN, C21orf91, ZNF22, GPR174, TRAJ30, ATF7IP, RNA5SP429, STOM, RAD52, VCPKMT, EHD1, LINC02574, NCOA3, NFKBIL1, MIR4453, RPL3L, MIR4453HG, ERC1, CCNB1IP1, DENND5B-AS1,
FBXW7, ITPRIP, ZNF22-AS1, TCF7, WIPI1, CLCNKA, NUP88, SLC39A3, ATP6V1G2-DDX39B, LZTFL1, NDUFV2, LINC02227, MIR4684, SIMALR, RNU5F-4P, MMP7, SPEN, ODF1, OSTN-AS1, LGMN, TMEM242, CHST2, GALE, METTL25, RNU4-82P,
OTUD4, KANSL1-AS1, SAE1, TFRC, LINC02901, HELQ, MRPS18C, RNU7-175P, RALY-AS1, MIR584, TRAJ31, PRECSIT, SECISBP2, RAPGEF6, RNU4-47P, CCDC59, LYZL2, ZFP69B, MRPL40, PARP1, ZC3H4, GABPA, CBX3, CYP11A1, VAV3-AS1,
PTP4A1, EIF5B, SELENOH, HNRNPA2B1, RNU6ATAC32P, JUN, KLLN, PTEN, HSP90AB1, MAST4-AS1, SH3TC2, MDM2, MIR3945, JUN-DT, GPR34, RNF216-IT1, WWOX, RAP2B, TNFRSF17, HMGA1, MIR4493, RALY, RNU4-2, ATN1, HSPB7,
PAXIP1-DT, SH3TC2-DT, SBNO1, MIR8072, SMG5, TMEM79, ANKRD33B, NOD2, DENND4B, COX18, IGHJ6, FGR, RNU5E-1, PLEKHH3, RNU4-1, PAXIP1, MLEC, RNU6-223P, RNU5E-4P, GRAP2, ADGRD1, MIR148A, JADE1, SH3GL1, PPP3CC,
LPXN, ZFP91, ZFP91-CNTF, MIR4762, ATP5PF, TRAJ32, POPDC2, PLAGL2, CEACAM16, ADNP, ADNP-AS1, POFUT1, EBAG9, DNMT1, CHAF1A, UBE2H, SSBP2, S1PR2, SNORA80B, DDHD1, CPPED1, ZFAND5, ARID2, ARHGEF12, DAD1,
MTIF2, MIR766, LRCH3, MIR1301, BRF2, TRAJ33, FAM187B, SACS-AS1, NR4A3, FRYL, RNA5SP492, IGHJ5, CLLU1-AS1, LAMP1, RN7SL569P, DLL4, FBXO34, WDR44, DGKD, ODC1, NAPA, SWT1, RNY4P16, TRMT1L, NPAS4,
LIME1, LINC01732, RABEP1, APOLD1, KLHL41, PSIP1, PXDN, ITGB1-DT, CCR6, VAV3, TRAJ34, IGHJ4, PPP1R15A, LINC02390, MDC1-AS1, ZNF296, GEMIN7, IGF1, RNU7-24P, ZNF143, NFKBID, HCST, NCOA7-AS1, MARK4, MTRFR,
TUBG2, MKRN2, RNU2-61P, HLA-DMB, IGLJ5, MKRN2OS, TYK2, VPS36, GPR137B, AGRP, CRK, IGHJ3, DTNBP1, ATP8A1, MIR6503, IL12B, TMED10, TRAJ35, NAB1, ZNF267, RNA5SP160, TRAJ47, TRAJ46, TRAJ45, TRAJ44,
TRAJ43, TRAJ42, TRAJ41, TRAJ40, TRAJ39, TRAJ38, TRAJ37, TRAJ36, MIR4322, GRB7, SNORD126, SREK1IP1, CWC27, TNFAIP3, ADGRG5, ENTHD1, GOLGA5, CKAP2, RNU6-8, RNU6-7, BASP1-AS1, TRAJ48, KLHL6, KLHL6-AS1, IGHJ2,
MIR4537, TPP2, DNAJB12, RN7SL2, PTPRN, MAZ, PRRT2, CXXC1, UST, IL3RA, ARID3B, SNHG4, IGHJ1, RNU6-820P, LINC01934, DENND4A, MIR6835, AFF3, IGHD7-27, ADAP1, BLOC1S5, BLOC1S5-TXNDC5, SLCO3A1, LINC01215, ZNF672,
ESYT2, KIF13A, RPS6, ST6GALNAC4, RNU6-664P, NT5E, SLC1A4, RNA5SP158, ATP6V0D1, ACY3, IP6K1, SPAG9, RN7SL632P, CD79A, ARHGEF1, STAT1, SNORD2, MIR1248, SNORA81, SNORA63, SNORA4, EIF4A2, NARF-IT1, UBALD2, RHOH,
CNTNAP1, DLEU2, RPS19BP1, RABGAP1L, TXNDC9, TRAJ49, MOG, LINC01258, RUNX3, AGK, E2F7, LINC00460, BCL2A1, BCL2, ALG9-IT1, CCM2, RNU6-430P, SIPA1L3, MELTF, H3C11, OCSTAMP, LINC01754, EPB41L4A-AS1, RPPH1, CDK17,
RNU1-42P, SNF8, DENND5A, SNORA79B, AFF1, MIR4538, BMF-AS1, RN7SKP230, RNU6-176P, GLB1L, HEBP2, EEIG2, FYTTD1, XRCC5, YBX1, RNU6-238P, VWC2, IKBKE-AS1, NAGK, STK16, ZNF580, ZNF581, CCDC106, PARP2, TDRD7,
CCR10, LINC02420, LINC01547, ITGB2, PARP16, RNU5B-1, LINC02541, EED, RALGAPA2, ERO1B, SLX9, LRRN3, NOP14, ZBTB7B, IGF2R, WDR87, RNU5A-1, TICAM2, CIRBP, AGBL3, LTB, OXTR, HJV, CUEDC1, GRK4,
PTP4A2, ADGRG1, H4C8, MIR6826, EZH2, TRAJ50, MALT1, RNU4-80P, USP46, SCARNA2, USP46-DT, RNU1-2, MIR6516, ATP6V1E2, LHFPL3-AS2, RN7SL8P, MIR192, MIR4539, LINC01165, SEC31A, DMTF1, E2F3, ACKR3, SCARNA16, RNU6-732P,
FIRRE, FFAR1, ZNF791, THAP9-AS1, RNU6-1274P, MIR2278, HEXA-AS1, SNORA74D, RNY1P13, LINC02174, TEX14, MIR7850, MIR194-2, LINC00555, CSDE1, KLHL29, MIR3945HG, SNORA13, MTERF4, PXT1, KCTD20, CCDC102A, GABRR2, SHLD1, DLEU7-AS1,
THAP9, GLT8D1, SPCS1, RAD51C, HEXA, PDLIM1, ADA, RHOQ, LINC01484, ZNFX1, ZFAS1, ADAMTSL2, DDX39B, SERPINB1, MBD2, PLEKHA4, MIR4668, WNT10A, TMEM167B, IFIT3, LINC02422, ANXA2R, RPS17, PVT1, LINC02555,
LENEP, RTTN, RN7SL121P, CTR9, H4C13, SMG9, DDX39B-AS1, FOSB, RN7SKP12, SNORD12C, ALPG, ASAP1, MYOZ1, MIR1260B, LINC01963, RAB8B, ANKRD13A, SPAG6, RNU6-88P, RN7SL3, PHF5A, RN7SL357P, KMT2A, LMNB2, AGRN,
IL12RB2, RN7SL254P, MIR548O, IGHM, RN7SL546P, TMEM212, HLA-DQA1, SNORD17, MAN2A1, BORCS6, KCNIP1, INPP5A, XCL2, CD40, CIRBP-AS1, MGME1, TYROBP, PREX1, SNX4, MIR3153, SNX5, HCAR3, OTUD7B, RHOC, RN7SL592P,
DERL3, SNORA1B, PSMB8, PSMB8-AS1, PSMB9, CREB3L2, GORASP2, TRAJ52, ZDHHC19, TAP1, ACO2, MIR1204, HEY2, TBC1D4, FMN1, AKR1D1, SLC51A, CDH1, NEMF, CALM1, SLC2A13, TP53INP1, MIR1587, SLC12A6, CHD9,
ARID5A, GASAL1, LYPLAL1-DT, RN7SL144P, ADAM22, EHBP1L1, CLPTM1L, LIMD1, FBXW11, SLC2A4RG, CETP, LYPLAL1, LINC01841, ADGRE5, MSC-AS1, TMC6, ACSF3, PYGO2, FEZ2, SNORD12B, RNA5SP28, UBASH3A, SEC61A2, GTF2A1, PECR,
MYMK, TGFBRAP1, RNU6-1329P, DANCR, MIR4449, SNORA26, RNU6-60P, AMN1, H4C3, LINC00940, CTBP1-AS, SACS, HCAR1, MIR3190, CKS2, BBC3, PAGR1, TFEB, SNORD84, ZFPM2, ZNF692, IGLJ4, RNY3P2, ITPR1, RASSF5,
LINC02457, MIR4647, ZNF395, SNORD12, NMUR1, TNFRSF13C, ITPR1-DT, TMEM169, SGCE, PRDM2, GPR107, MAML2, SNORA74A, TNFRSF6B, EIF4E, RN7SL76P, LPIN2, LINC02252, TSPAN33, TRAF4, NARF-AS1, MIR1537, PEG10, RNA5SP305, CLLU1,
MIR4713, CTSE, STEEP1, SPON2, IFNGR1, ICAM1, MIR4518, H1-6, MYOM1, TRAJ53, TLCD1, SAILR, BCL3, ST6GALNAC6, SMAD1-AS2, DYNC1H1, LRP12, COL4A2-AS2, RIPOR1, MIR548AK, LINC00462, LINC01077, LYL1, SPAG1, MYH9,
POLR2K, MIR6509, CIPC, GFI1, RNU6-618P, ST7-AS1, ST7-OT4, LINC01173, TAP2, TRAJ54, RNU7-96P, LINC01962, PKD1L1, DIRAS1, CYRIA, C1S, PCCA, CHD2, GIT2, CD28, MAG, KMT2C, UBE2G1, TRAJ61, TRAJ59,
TRAJ58, TRAJ57, TRAJ56, SNHG20, SEC14L1, CCL3, ATG101, LACTB2-AS1, TRAF3IP3, MIR422A, NIPA2, TRAM1, CHASERR, RN7SKP232, RPSA, TRIM38, ALPK2, ST7, FAM89B, RNU6-491P, DNAAF2, MYH14

Transcription factor: MEF2C (myocyte enhancer factor 2C)
